Astrocyte, Cortex
Homo sapiens, CellMarker 2.0

Cell Ontology: CL:0000127
Papers: Molecularly defined cortical astroglia subpopulation modulates neurons via secretion of Norrin. Nature neuroscience 2019 (PMID 30936556) | The TMEM106B FTLD-protective variant, rs1990621, is also associated with increased neuronal proportion. Acta neuropathologica 2019 (PMID 31456032) | A single-cell atlas of the human substantia nigra reveals cell-specific pathways associated with neurological disorders. Nature communications 2020 (PMID 32826893) | Human ALS/FTD brain organoid slice cultures display distinct early astrocyte and targetable neuronal pathology. Nature neuroscience 2021 (PMID 34675437)
Tissue: Cortex
Condition: normal

Marker genes (14):
- OLIG2 (oligodendrocyte transcription factor 2): experiment (PMID 30936556)
- GJA1 (gap junction protein alpha 1): experiment (PMID 31456032)
- KCNJ10 (potassium inwardly rectifying channel subfamily J member 10): experiment (PMID 30936556)
- ATP1B2 (ATPase Na+/K+ transporting subunit beta 2): experiment (PMID 34675437)
- AQP4 (aquaporin 4): experiment (PMID 31456032, 32826893, 34675437)
- APOE (apolipoprotein E): experiment (PMID 34675437)
- TNC (tenascin C): experiment (PMID 34675437)
- LGR6 (leucine rich repeat containing G protein-coupled receptor 6): experiment (PMID 30936556)
- FAM107A (family with sequence similarity 107 member A): experiment (PMID 34675437)
- ALDH1L1 (aldehyde dehydrogenase 1 family member L1): experiment (PMID 31456032)
- HOPX (HOP homeobox): experiment (PMID 34675437)
- NDP (norrin cystine knot growth factor NDP): experiment (PMID 30936556)
- GFAP (glial fibrillary acidic protein): experiment (PMID 31456032, 32826893, 34675437)
- SOX9 (SRY-box transcription factor 9): experiment (PMID 31456032, 34675437)
